GO0043531 adp binding
Homo sapiens, miEAA, miRWalk GO mature

microRNAs (58):
hsa-miR-93-5p, hsa-miR-151a-5p, hsa-let-7b-5p, hsa-miR-124-3p, hsa-miR-155-5p, hsa-miR-92b-3p, hsa-miR-101-3p, hsa-miR-130b-5p, hsa-miR-484, hsa-miR-125b-5p, hsa-miR-18a-3p, hsa-let-7e-5p, hsa-miR-23b-3p, hsa-miR-615-3p, hsa-miR-15a-5p, hsa-miR-376a-5p, hsa-miR-149-5p, hsa-miR-1226-3p, hsa-miR-193b-3p, hsa-miR-22-3p, hsa-miR-324-3p, hsa-miR-505-3p, hsa-miR-215-5p, hsa-miR-26b-5p, hsa-miR-192-5p,
hsa-miR-143-3p, hsa-miR-10a-5p, hsa-miR-183-5p, hsa-miR-100-5p, hsa-miR-324-5p, hsa-miR-1301-3p, hsa-miR-877-3p, hsa-miR-92a-3p, hsa-miR-331-3p, hsa-miR-197-3p, hsa-miR-21-5p, hsa-miR-1229-3p, hsa-miR-185-5p, hsa-miR-93-3p, hsa-miR-25-3p, hsa-miR-320a-3p, hsa-miR-99a-5p, hsa-miR-1-3p, hsa-miR-26a-5p, hsa-miR-16-5p, hsa-miR-877-5p, hsa-miR-196b-5p, hsa-miR-20a-3p, hsa-miR-15b-5p, hsa-miR-106b-5p,
hsa-miR-23a-3p, hsa-miR-1296-5p, hsa-miR-9-5p, hsa-miR-145-5p, hsa-miR-106b-3p, hsa-miR-335-5p, hsa-miR-34a-5p, hsa-miR-346
